Phenotype: position of spindle pole body: abnormal
Species: Saccharomyces cerevisiae S288C
Database: Saccharomyces Genome Database phenotype annotations
Description: The position of the mitotic or meiotic spindle pole body.

Genes whose perturbation gives this phenotype (14):
- ATG11 (autophagy protein ATG11): null, classical genetics, elevated temperature (37°C), 4-fold increase in SPB inheritance defects, with an increased percentage of cells containing daughte PMID:40173187
- BUD6 (formin-mediated actin nucleation enhancer): unspecified, classical genetics, inheritance of the old SPB to the bud is decreased by 35% PMID:22608510
- CMD1 (calmodulin): conditional, classical genetics PMID:8310294
- IRR1 (cohesin subunit IRR1): unspecified, heterozygous diploid, shortened spindles; in 15-20% of cells compared to wt, spindles are both shortened and misoriented PMID:17229992
- KAR9 (Kar9p): reduction of function, classical genetics, defect in spindle positioning, spindle located more distally than normal PMID:18832349; null, classical genetics, in >90% of wt cells with spindles aligned parallel to the mother-bud axis the newly synthesized SPBs PMID:37918324
- KIP3 (tubulin-dependent ATPase KIP3): null, classical genetics, position of the SPB is altered due to excessive growth of astral microtubules at the cortex PMID:22608510
- MLP2 (Mlp2p): null, classical genetics, decrease in the average distance between spindle pole bodies compared to wt PMID:16027220
- RFA1 (replication factor A subunit protein RFA1): overexpression, classical genetics, not attached to the nucleus PMID:18617996
- SEC3 (GTP-Rho binding exocyst subunit SEC3): conditional, classical genetics, elevated temperature (34°C) PMID:23447703
- SFI1 (Sfi1p): conditional, classical genetics, elevated temperature (37°C) | alpha factor block release, arrest with duplicated, side-by-side SPBs that are <0.3 μm apart compared to ~1.2 μm in normal short PMID:17392514; reduction of function, classical genetics, cells arrest with large buds, and spindle pole bodies are duplicated but unseparated PMID:24954044
- SPC110 (Spc110p): overexpression, classical genetics, one remnant SPB appears to be mislocalized away from the nucleus, remaining attached by a string of  PMID:32374651; reduction of function, classical genetics, alpha factor block release, delay in spindle pole body separation in synchronized cells PMID:36259662
- STU1 (Stu1p): conditional, classical genetics, elevated temperature (37°C), SPB separation is significantly reduced in large-budded, arrested cells PMID:12058056
- SWE1 (tyrosine protein kinase SWE1): null, classical genetics PMID:30072442
- TUB2 (beta-tubulin): conditional, homozygous diploid, reduced temperature (14°C), distance between duplicated SPBs is 60% that of wt in cells with short spindles; SPBs and microtubul PMID:7806575
